etodolac
Homo sapiens, DSigDB

Evidence: approved drug, ChEMBL activity

Targets (1):
- NFE2L2 (NFE2 like bZIP transcription factor 2): Potency 10322.5 nM
